# purine nucleotide catabolic process

Organism: Danio rerio
Source: Gene Ontology annotations
Aspect: biological process
Evidence codes: IEA electronic annotation

The chemical reactions and pathways resulting in the breakdown of a purine nucleotide, a compound consisting of nucleoside (a purine base linked to a deoxyribose or ribose sugar) esterified with a phosphate group at either the 3' or 5'-hydroxyl group of the sugar.

Genes annotated directly (1):
- dnph1 (2'-deoxynucleoside 5'-phosphate N-hydrolase 1): involved in, IEA

Further genes annotated to more specific terms (37):
adpgk2, aldob, aldoca, aldocb, becn1, eno1a, eno4, gapdh, gck, gpia, gpib, hkdc1, insra, nt5c2b, nudt15, nudt17, nudt18, pde2a, pde4a, pde4bb, pde8b, pde9ac, pfkla, pfklb, pfkmb,
pfkpa, pfkpb, pgam1b, pkma, pkmb, samhd1a, sarm1, si:ch73-236c18.8, si:ch73-236c18.9, si:dkey-219c10.4, tpi1a, tpi1b

Identifier: GO:0006195
Synonyms: purine nucleotide breakdown; purine nucleotide catabolism; purine nucleotide degradation
Parent terms: is a purine nucleotide metabolic process; is a nucleotide catabolic process; is a purine-containing compound catabolic process
Child terms with annotated genes: NADP+ catabolic process (1); purine ribonucleotide catabolic process (31); purine deoxyribonucleotide catabolic process (5); NAD+ catabolic process (2)
